Gene set: Impaired fasting glucose
Species: Homo sapiens
Database: Enrichr library PheWeb 2019
Set type: genes mapped to variants associated with a trait
Resource: http://pheweb.sph.umich.edu/

Genes (24):
- MKI67 (marker of proliferation Ki-67)
- PCDH19 (protocadherin 19)
- MTRNR2L9 (MT-RNR2 like 9 (pseudogene))
- ZFP37 (ZFP37 zinc finger protein)
- FRMPD4 (FERM and PDZ domain containing 4)
- ERCC6L2 (ERCC excision repair 6 like 2)
- SLC20A2 (solute carrier family 20 member 2)
- AMY1C (amylase alpha 1C)
- ENSG00000273291
- FAM234A (family with sequence similarity 234 member A)
- BCO1 (beta-carotene oxygenase 1)
- PLD1 (phospholipase D1)
- KCNH8 (potassium voltage-gated channel subfamily H member 8)
- CAAP1 (caspase activity and apoptosis inhibitor 1)
- EXT1 (exostosin glycosyltransferase 1)
- RALYL (RALY RNA binding protein like)
- ANXA4 (annexin A4)
- GASK1A (golgi associated kinase 1A)
- LUC7L (LUC7 like)
- CELSR1 (cadherin EGF LAG seven-pass G-type receptor 1)
- AC004754.1
- ALOXE3 (arachidonate epidermal lipoxygenase 3)
- PTCH1 (patched 1)
- AC131097.4
